Gene set: increased blood uric acid level
Species: Mus musculus (genes given as human orthologs)
Database: Harmonizome dataset MPO Gene-Phenotype Associations
Link: http://www.informatics.jax.org/searches/Phat.cgi?id=MP:0008821
Set type: phenotype
Association: gene-phenotype associations from phenotyping studies of knockout mice
Measurement: association by various assays depending on phenotype

Genes (15):
- CRH (corticotropin releasing hormone)
- DLL1 (delta like canonical Notch ligand 1)
- EDN2 (endothelin 2)
- G6PC1 (glucose-6-phosphatase catalytic subunit 1)
- JAK1 (Janus kinase 1)
- LEPR (leptin receptor)
- PDE6B (phosphodiesterase 6B)
- PITX3 (paired like homeodomain 3)
- PXMP2 (peroxisomal membrane protein 2)
- SLC2A9 (solute carrier family 2 member 9)
- SPART (spartin)
- UMOD (uromodulin)
- UOX (urate oxidase (pseudogene))
- VIM (vimentin)
- WWOX (WW domain containing oxidoreductase)
